Organism: Homo sapiens
Source: Enrichr library DisGeNET
Set type: genes associated with a disease
Resource: https://www.disgenet.org

Genes (15):
GNE, DAG1, CRYAB, COL6A3, DNA2, ALG2, LMNA, COL6A1, SGCA, GYG1, COL6A2, SGCB, CAPN3, POPDC1, POMT1

Gene set: Limb-girdle muscle weakness
